Gene set: Congenital Absence Of Spleen
Species: Homo sapiens
Database: Harmonizome dataset DisGeNET Gene-Disease Associations
Link: https://www.disgenet.org/browser/0/1/0/C0600031
Set type: disease
Association: gene-disease associations curated from genetic association studies
Measurement: genetic association by data aggregation from genome-wide association and other genetic association studies

Genes (80):
- ACE (angiotensin I converting enzyme)
- AIRE (autoimmune regulator)
- ATR (ATR checkpoint kinase)
- ATRX (ATRX chromatin remodeler)
- B9D1 (B9 domain containing 1)
- B9D2 (B9 domain containing 2)
- CC2D2A (coiled-coil and C2 domain containing 2A)
- CCDC39 (coiled-coil domain 39 molecular ruler complex subunit)
- CCDC40 (coiled-coil domain 40 molecular ruler complex subunit)
- CCNO (cyclin O)
- CEP290 (centrosomal protein 290)
- CEP55 (centrosomal protein 55)
- CFAP298 (cilia and flagella associated protein 298)
- CFAP300 (cilia and flagella associated protein 300)
- CSPP1 (centrosome and spindle pole associated protein 1)
- DNAAF1 (dynein axonemal assembly factor 1)
- DNAAF11 (dynein axonemal assembly factor 11)
- DNAAF19 (dynein axonemal assembly factor 19)
- DNAAF2 (dynein axonemal assembly factor 2)
- DNAAF3 (dynein axonemal assembly factor 3)
- DNAAF4 (dynein axonemal assembly factor 4)
- DNAAF5 (dynein axonemal assembly factor 5)
- DNAAF6 (dynein axonemal assembly factor 6)
- DNAH1 (dynein axonemal heavy chain 1)
- DNAH11 (dynein axonemal heavy chain 11)
- DNAH5 (dynein axonemal heavy chain 5)
- DNAI1 (dynein axonemal intermediate chain 1)
- DNAI2 (dynein axonemal intermediate chain 2)
- DNAJB13 (DnaJ heat shock protein family (Hsp40) member B13)
- DNAL1 (dynein axonemal light chain 1)
- DRC1 (dynein regulatory complex subunit 1)
- DRC2 (dynein regulatory complex subunit 2)
- DRC4 (dynein regulatory complex subunit 4)
- DYNLT2B (dynein light chain Tctex-type 2B)
- FOXF1 (forkhead box F1)
- GAS2L2 (growth arrest specific 2 like 2)
- GDF1 (growth differentiation factor 1)
- GUCY2C (guanylate cyclase 2C)
- HLX (H2.0 like homeobox)
- HMOX1 (heme oxygenase 1)
- HP (haptoglobin)
- HYDIN (HYDIN axonemal central pair apparatus protein)
- LRRC56 (leucine rich repeat containing 56)
- MCIDAS (multiciliate differentiation and DNA synthesis associated cell cycle protein)
- MKS1 (MKS transition zone complex subunit 1)
- MPO (myeloperoxidase)
- MYCN (MYCN proto-oncogene, bHLH transcription factor)
- NKX2-5 (NK2 homeobox 5)
- NME8 (NME/NM23 family member 8)
- NPHP3 (nephrocystin 3)
- NR5A1 (nuclear receptor subfamily 5 group A member 1)
- ODAD1 (outer dynein arm docking complex subunit 1)
- ODAD2 (outer dynein arm docking complex subunit 2)
- ODAD3 (outer dynein arm docking complex subunit 3)
- ODAD4 (outer dynein arm docking complex subunit 4)
- OFD1 (OFD1 centriole and centriolar satellite protein)
- ORAI1 (ORAI calcium release-activated calcium modulator 1)
- PBX1 (PBX homeobox 1)
- RPGR (retinitis pigmentosa GTPase regulator)
- RPGRIP1 (RPGR interacting protein 1)
- RPGRIP1L (RPGRIP1 like)
- RPSA (ribosomal protein SA)
- RSPH1 (radial spoke head component 1)
- RSPH3 (radial spoke head 3)
- RSPH4A (radial spoke head component 4A)
- RSPH9 (radial spoke head component 9)
- SPAG1 (sperm associated antigen 1)
- STIM1 (stromal interaction molecule 1)
- STK36 (serine/threonine kinase 36)
- TCTN2 (tectonic family member 2)
- TMEM107 (transmembrane protein 107)
- TMEM216 (transmembrane protein 216)
- TMEM231 (transmembrane protein 231)
- TMEM67 (transmembrane protein 67)
- TWIST1 (twist family bHLH transcription factor 1)
- WDPCP (WD repeat containing planar cell polarity effector)
- WNT3 (Wnt family member 3)
- ZEB2 (zinc finger E-box binding homeobox 2)
- ZIC3 (Zic family zinc finger 3)
- ZMYND10 (zinc finger MYND-type containing 10)
